Gene list: Tyrosine-protein kinase, receptor class V, conserved site
Species: Homo sapiens
Database: Harmonizome dataset InterPro Predicted Protein Domain Annotations
Link: https://www.ebi.ac.uk/interpro/entry/IPR001426
Set type: protein domain
Association: protein-protein domain associations by sequence similarity to domain signatures
Measurement: association by computational motif search

Genes (14):
EPHA1, EPHA10, EPHA2, EPHA3, EPHA4, EPHA5, EPHA6, EPHA7, EPHA8, EPHB1, EPHB2, EPHB3, EPHB4, EPHB6
